GO term: ornithine decarboxylase inhibitor activity
Species: Danio rerio
Database: Gene Ontology annotations
Description: Binds to and stops, prevents or reduces the activity of ornithine decarboxylase.
Identifier: GO:0008073
Parent terms: is a enzyme inhibitor activity; is a ornithine decarboxylase regulator activity
Aspect: molecular function
Evidence codes: IBA biological aspect of ancestor; IEA electronic annotation

Genes annotated directly (3):
- oaz1b (ornithine decarboxylase antizyme 1b): enables, IEA; IBA
- oaz2a (ornithine decarboxylase antizyme 2a): enables, IEA; IBA
- oaz1a (ornithine decarboxylase antizyme 1a): enables, IEA; IBA
